sleep homeostasis
Danio rerio, Gene Ontology annotations

A homeostatic process in which the drive for sleep increases sleep propensity with prolonged wakefulness.

Identifier: GO:0160060
Parent terms: is a multicellular organismal-level homeostasis
Aspect: biological process
Evidence codes: IMP mutant phenotype

Genes annotated directly (2):
- ints1 (integrator complex subunit 1): acts upstream of or within, IMP PMID:39189071
- pth4 (parathyroid hormone 4): acts upstream of or within, IMP PMID:41406966
